Mixl1 (Mix paired-like homeobox)
Mus musculus, RegNetwork

Targets (11):
- Gtf2e1 (general transcription factor II E, polypeptide 1 (alpha subunit))
- Alx4 (aristaless-like homeobox 4)
- Tle6 (transducin-like enhancer of split 6)
- Dlx1 (distal-less homeobox 1)
- Neurod1 (neurogenic differentiation 1)
- Irf9 (interferon regulatory factor 9)
- Pou4f2 (POU domain, class 4, transcription factor 2)
- Nkx2-1 (NK2 homeobox 1)
- Otx2 (orthodenticle homeobox 2)
- Foxh1 (forkhead box H1)
- Med16 (mediator complex subunit 16)
